# X-linked Emery-Dreifuss muscular dystrophy 1

Organism: Xenopus laevis
Source: Alliance of Genome Resources disease annotations
Evidence codes: IEA electronic annotation

An Emery-Dreifuss muscular dystrophy that has material basis in an X-linked recessive mutation of EMD on chromosome Xq28.

Associated genes (2):
- emd.S (emerin S homeolog): implicated via orthology, IEA based on EMD (Hsa)
- emd.L (emerin L homeolog): implicated via orthology, IEA based on EMD (Hsa)

Identifier: DOID:0070246
Synonyms: EDMD1; EMD1; Emery-Dreifuss muscular dystrophy 1; tardive muscular dystrophy, Dreifuss-Emery type, with contractures; X-linked scapuloperoneal syndrome
Parent terms: is a X-linked recessive disease; is a Emery-Dreifuss muscular dystrophy; is a Contracture
